Set: cingulate
Species: Homo sapiens
Database: Harmonizome dataset GeneRIF Biological Term Annotations
Set type: biological term
Association: gene-biological term associations from literature-supported statements describing functions of genes
Measurement: association by literature curation

Genes (90):
ACTB, ACTG1, ADAM12, AKAP5, ALDH2, ALDOA, ALDOC, ANKK1, APOE, APP, ARHGDIA, ATP5F1A, ATP6V1B2, BCL2, BDNF, CACNA1C, CAMK4, CCKBR, CDH1, CFL1, CHRM2, CLU, COMT, CPNE2, CRYAB,
DDAH1, DPYSL2, DRD2, DRD4, ENO2, FMR1, FTL, GABBR1, GABBR2, GAPDH, GDI1, GFAP, GHRH, GLUD1, GNB1, GNB2, GRIK1, GRIN2B, GRM2, HARS2, HCAR2, HTR1A, HTR2A, IGF1, IGF1R,
IGF2, IGF2R, IL1B, INSR, KALRN, MAOA, NEFL, NEFM, NOS1, NPY, NRGN, OPRK1, OPRM1, OXCT1, PAK1, PCLO, PDYN, PPIA, PRDX1, RNF123, RNH1, SCRN1, SLC6A15, SLC6A3, SLC6A4,
SNCA, SPTAN1, STX1A, TAGLN3, TPM1, TPM2, TPM3, TPM4, TUBA1B, TUBB2A, TUBB4B, UCHL1, YWHAB, YWHAG, YWHAZ
